Organism: Homo sapiens
Source: TransmiR v3, literature

Repressed microRNAs (1):
- hsa-mir-200b: feedback loop; PMID 24174534

Transcription factor: DDX53 (DEAD-box helicase 53)
